Organism: Xenopus laevis
Source: Alliance of Genome Resources disease annotations
Evidence codes: IEA electronic annotation

Associated genes (3):
- pole.L (polymerase (DNA directed), epsilon, catalytic subunit L homeolog): implicated via orthology, IEA based on POLE (Hsa)
- rnf43.L (ring finger protein 43 L homeolog): implicated via orthology, IEA based on RNF43 (Hsa)
- rnf43.S (ring finger protein 43 S homeolog): implicated via orthology, IEA based on RNF43 (Hsa)

Disease: ascending colon cancer
Identifier: DOID:218
Synonyms: Ca ascending colon; malignant neoplasm of right colon; malignant tumor of ascending colon
Parent terms: is a colon cancer
